# PMC3169508__F3

Organism: Homo sapiens
Source: Harmonizome dataset PFOCR Pathway Figure Associations 2024
Set type: pathway
Association: protein-pathway associations extracted from figures in published literature
Measurement: association by literature curation

Pathway interactions and detailed network visualization for the interactions with three apoptosis related pathways for the comparison between HF and LF diet at t = 0 (Pathway Figure Optical Character Recognition, )

Genes (23):
AKT2, CASP7, CEP57, CHUK, CTRB1, FAS, GSK3B, IRAK1, JUP, KRAS, MAP3K1, MAPK14, MAPKAPK2, MAPRE1, NRAS, PAK2, PLK4, PRKAR1A, PRKCH, PRKCZ, SOS1, TP53, TUBB

Study: PMC3169508
Link: https://pfocr.wikipathways.org/figures/PMC3169508__F3.html
